phorbol ester resistant
Caenorhabditis elegans, WormBase phenotype annotations

Animals fail to respond to the concentration of phorbol esters that elicit a response in control animals. Alternatively, animals require increased concentration or longer exposure to this compound to elicit the response compared to control animals. Phorbol esters such as PMA act as DAG mimetics.

Identifier: WBPhenotype:0001839
Parent terms: is a drug resistant; is a chemical resistant

Genes whose perturbation gives this phenotype (1):
- tpa-1 (Protein kinase C-like 1): (allele) WBPaper00033094; (allele) WB:WBVar00088225
